PD169520
Homo sapiens, Probes & Drugs

Targets (4):
- JAK1 (Janus kinase 1): biochemical pActivity 7.19
- JAK2 (Janus kinase 2): biochemical pActivity 6.57
- TYK2 (tyrosine kinase 2): biochemical pActivity 6.05
- JAK3 (Janus kinase 3): covalent; biochemical pActivity 9.82; cellular pActivity 7.77
